# xenobiotic transmembrane transporter activity

Organism: Candida albicans SC5314
Source: Gene Ontology annotations
Aspect: molecular function
Evidence codes: IDA direct assay; IEA electronic annotation; IGI genetic interaction; IMP mutant phenotype; ISS sequence or structural similarity; NAS non-traceable author statement

Enables the directed movement of a xenobiotic from one side of a membrane to the other. A xenobiotic is a compound foreign to the organism exposed to it. It may be synthesized by another organism (like ampicilin) or it can be a synthetic chemical.

Genes annotated directly (34):
- CAALFM_C101750WA (uncharacterized protein): enables, ISS PMID:19055746
- HOL4 (Hol4p): enables, ISS PMID:19055746
- CAALFM_C601870CA (uncharacterized protein): enables, ISS PMID:19055746
- QDR2 (Qdr2p): enables, ISS PMID:19055746
- FCY21 (purine-cytosine permease): enables, IMP PMID:17604452
- SGE1 (Sge1p): enables, ISS PMID:19055746
- CAALFM_C601520WA (uncharacterized protein): enables, ISS PMID:19055746
- CAALFM_CR09390CA (uncharacterized protein): enables, ISS PMID:19055746
- CAALFM_C601400WA (uncharacterized protein): enables, ISS PMID:19055746
- TPO2 (Tpo2p): enables, ISS PMID:19055746
- CAALFM_C403700WA (uncharacterized protein): enables, ISS PMID:19055746
- NAG3 (Nag3p): enables, ISS PMID:19055746
- TPO4 (Tpo4p): enables, ISS PMID:19055746
- QDR1 (multidrug transporter): enables, ISS PMID:19055746
- NAG4 (Nag4p): enables, ISS PMID:19055746
- CAALFM_C109220WA (uncharacterized protein): enables, ISS PMID:19055746
- CNT (Cntp): enables, IMP PMID:17604452
- CDR1 (ATP-binding cassette multidrug transporter): enables, IGI with SGD:S000005679 PMID:8585712; IGI with SGD:S000005679 PMID:7614555; IMP PMID:19393219
- CAALFM_C110710CA (uncharacterized protein): enables, ISS PMID:19055746
- CAALFM_CR01340WA (uncharacterized protein): enables, ISS PMID:19055746
- CAALFM_CR04620CA (uncharacterized protein): enables, ISS PMID:19055746
- CAALFM_C202570WA (uncharacterized protein): enables, ISS PMID:19055746
- CAALFM_C110200CA (uncharacterized protein): enables, ISS PMID:19055746
- CAALFM_C503940CA (uncharacterized protein): enables, ISS PMID:19055746
- MDR1 (Mdr1p): enables, IMP PMID:7726508; IDA PMID:8031026; IDA PMID:11568478; IGI with SGD:S000005679 PMID:9745021; 2 more
- QDR3 (Qdr3p): enables, ISS PMID:19055746
- CAALFM_C109210CA (basic amino acid transporter): enables, NAS PMID:15387822; ISS PMID:19055746
- CAALFM_CR09830WA (uncharacterized protein): enables, ISS PMID:19055746
- FLU1 (Flu1p): enables, IMP PMID:11065353; ISS PMID:19055746
- CAALFM_C406140CA (uncharacterized protein): enables, ISS PMID:19055746
- CAALFM_C303070WA (uncharacterized protein): enables, ISS PMID:19055746
- CAALFM_C303440CA (uncharacterized protein): enables, ISS PMID:19055746
- HOL2: enables, ISS PMID:19055746
- TPO3 (spermine transporter): enables, ISS PMID:19055746

Genes annotated directly: enables, IEA (4):
- CAALFM_C100830WA (uncharacterized protein)
- CAALFM_C200540WA (uncharacterized protein)
- CAALFM_C703590CA (uncharacterized protein)
- CAALFM_CR10640WA (uncharacterized protein)

Further genes annotated to more specific terms (1):
YOR1

Identifier: GO:0042910
Parent terms: is a transmembrane transporter activity
Child terms with annotated genes: ABC-type xenobiotic transporter activity (1)
